Organism: Danio rerio
Source: FishEnrichr library GO Biological Process 2018
Set type: genes annotated to a Gene Ontology biological process

Genes (12):
sesn2, sesn1, nprl3, sesn3, scoca, clec16a, tbc1d12b, scocb, nprl2, si:zfos-80g12, tbc1d12a, tbc1d25

Set: regulation of macroautophagy (GO:0016241)
